Organism: Homo sapiens
Source: ChEA3 tissue library, ovary
Content: genes co-expressed with the factor in samples of this tissue

Co-expressed genes (300):
HMGN1P17, SLC6A13, LRP6, CST11, CREBL2, LAMP5, COL2A1, RP11-119H12.5, PLXNA4, HMX3, ECEL1, MKX, HES3, OTX2, PARP8, LDHB, TAS2R14, VAT1L, MTREX, WNT8A, LINC03043, ERC1, ZIC2, RP11-640N20.9, POU5F1,
ING4, SCG5, EPHA7, PMEL, CER1, LIN28A, KDM5A, PRSS56, PRTG, VRTN, RP1-302G2.5, GHRH, WNK1, SLCO1A2, CYYR1, RP11-83M16.4, GET1P1, RP11-241F15.9, ART5, SPSB4, SMIM10L1, PLEKHA5, JPH4, DACH1, TUBB2B,
NTF3, ADGRL3, FGFBP3, FYN, CCDC77, ZSCAN10, FGD4, GBX2, PYROXD1, MLN, USP5, FGF17, NR6A1, TAC3, SPX, RP11-554D14.4, ETV6, RP11-486M3.3, PRR4, RP11-554D14.2, MMP23A, RP11-132A1.6, APLF, MSANTD3-TMEFF1, CD9,
B4GALNT3, EDNRB, RP11-29O6.2, PAMR1, PRDM14, WNT10B, CNMD, GABARAPL1, LRP4, TAGLN3, KIAA0319L, FKBP4, LHX2, GPR19, GDPD2, RAB28P4, XXBAC-BPG32J3.20, PFKFB4, RP11-585F1.8, RP11-318G8.1, ARHGEF25, PDE4D, DHX29, OR7E130P, CST9LP2,
TUBB2A, OR7E140P, SALL1, PLPP1, CSRP2, SBK2, PDE3A, CLDN8, P3H3, TMEFF1, TRIM71, GYG2, SOX2, SNRPN, TM7SF3, CPLX4, LRRC23, VCX3A, GOLT1B, DMRTA2, BORCS5, M6PR, PCDH20, FGF3, PAIP2B,
CLYBL, SOX21, RP11-705C15.2, COPG2, ITM2C, AC090774.2, TULP3P1, NTRK2, CHD4, TET1, SP8, RND2, PURG, ST6GALNAC3, ZIC5, ANO2, RECQL, RP13-266I11.1, PRSS33, TNFRSF19, KRTAP13-4, WNT1, CTB-88F18.3, NKX1-2, DKK4,
NELL1, IGKV2OR2-10, AMELY, TULP3, TEX13B, APP, GIP, DNMT3B, TFCP2L1, SLC13A2, HTR1F, GAL3ST3, GLIPR1L1, DRAXIN, XPNPEP1, RPL39P38, RIMBP3C, NCAPD2, RLN3, RP11-303G3.6, CHAT, AC022153.1, RP11-216L13.16, GPC4, ZNF512,
PKDCC, RAD52, CIB2, RP11-168A11.4, NECAP1, GALNT11, WBP1, STOX1, GPX8, AC018641.7, SPTB, REEP2, MUSTN1, SLC2A1, MMS19, AVP, SLC2A3, FAM169A, H2BW1, AP1S2, RPL35P5, PODXL, RET, SP9, ADIPOR2,
SALL2, AC104306.4, CTNNBIP1, VCX2, DEFB105A, MVD, TIGAR, GABBR1, SNX18, XKR8, EXOC3L1, RNF182, SPOCK3, TCERG1L, AEBP2, FGFR1OP2, SEMA5B, SMIM2, COL9A3, CRABP1, SLC9A2, HMX2, HAVCR1, NDUFS4, MYL6B,
SMTNL2, C2CD5, BICD1, CNTNAP2, OPTN, TFAP2B, KCNH1, RPL13A, BTG1P1, ENPP7P11, TAS2R38, FERRY3, AC005307.3, LANCL1, SLC17A1, MATCAP2, FKBP1B, MLF2, PLPP3, SLC35F1, RPL7P28, DDX11L8, RPL3P13, RP11-548K12.13, PLEKHA1,
RPS4X, PHB2, CNPY1, MBL3P, SSC4D, AC005040.3, TCEAL7, OR56A7P, IGFBP7, RPLP0, RP11-232D9.2, INSL4, THAP12P4, RP11-277E18.2, AP001425.14, ROR1, LTA4H, GALP, RGS14, ARSD, GALR3, RP11-400G3.3, OR7E26P, HMGB1P17, MLECP1,
RP11-323K10.1, IQUB, PEBP4, RP11-504E21.1, RPSAP68, AL590763.5, AMOT, OR4A43P, TCEAL5, EML1, SSR1P2, RP11-758H6.1, RP11-485B17.10, H3P38, NECAP1P2, RP11-391J13.1, RP6-127F18.2, RP11-629F19.1, ACTG1P23, BRD9P1, DHRS7C, RP11-487I5.4, ADAM20P3, IGHV3-75, CTD-2593A12.3

Transcription factor: OLIG3 (oligodendrocyte transcription factor 3)
